CPEB1 (cytoplasmic polyadenylation element binding protein 1)
Homo sapiens, ChEA3 tissue library, circulatory

Content: genes co-expressed with the factor in samples of this tissue

Co-expressed genes (300):
DPP6, EYA1, RP11-628J14.1, RP11-613H2.2, SLC17A8, CICP27, AC091493.1, TBR1, OPRK1, AC004386.4, KAT7, AC013470.8, ZSCAN4, TCF24, ADAM29, G6PC2, NMD3, CACNA1E, LRRC4C, SENP7, LDLRAD1, UBTFL11, PSPN, KLHDC7A, RND2,
IFNL3P1, PPIL6, GGT6, RP11-401N16.2, TPM4P1, ARHGAP44, SLC3A1, LCMT2, DUXAP7, HTATSF1P1, SYT12, CEACAM8, ASIC2, SLC25A45, RIPPLY3, PAN3, LILRA5, FABP5P3, CRB1, FFAR2, SEZ6, OR51E2, NEK8, RHOXF2B, LYPD4,
AARS1P1, ABC12-47043100G14.2, ABHD17AP7, AC003958.6, AC004062.2, AC004866.1, AC005040.3, AC005042.1, AC005176.1, AC005176.3, AC005178.1, AC005626.3, AC005741.2, AC005777.3, AC005794.1, AC006070.12, AC006133.7, AC006328.1, AC006328.9, AC006335.10, AC006390.4, AC006499.9, AC007115.3, AC007322.1, AC007322.3,
AC007322.5, AC007742.3, AC007967.2, AC007967.4, AC008622.1, AC008641.1, AC008984.7, AC009161.1, LINC03052, AC009237.6, AC009477.7, AC009480.4, AC009491.1, AC009892.2, AC009947.5, AC009969.1, AC010086.5, AC010141.1, AC010141.6, AC010141.8, AC010154.2, AC010518.2, AC010518.3, AC011233.2, AC011380.1,
AC012005.2, AC012075.1, AC012363.1, AC013410.2, AC013442.1, AC015818.6, AC016734.1, AC018696.4, AC018880.1, AC018902.1, AC019185.3, AC022210.1, AC023274.4, AC023274.6, AC024082.3, AC026449.1, AC027124.2, AC027124.3, AC053503.2, AC055866.1, AC062016.3, AC063956.1, AC063956.2, AC068287.1, AC069499.1,
AC073130.2, AC073464.6, AC078974.2, AC087499.8, AC087651.1, AC090955.5, AC091069.1, AC091304.1, AC092170.1, AC092601.1, AC092628.3, AC097463.2, AC097499.2, AC098784.1, AC103563.3, AC103563.6, AC104581.1, AC105009.1, AC106901.1, AC112719.1, AC114755.2, AC126407.1, AC127391.3, AC133104.2, AC136616.3,
AC137675.1, AC138623.1, AC171558.2, ADAM20P3, AF196972.10, AF228730.5, AF238380.8, AGPAT5P1, AL031601.4, AL049872.1, AL135842.1, AL138751.1, AL158839.1, AL162426.1, AL356135.1, AL591704.7, AL645922.1, AP000244.11, AP000350.8, AP000567.27, AP000648.3, AP000705.6, AP000859.4, AP001506.1, AP001888.1,
AP006294.2, AP1B1P2, APOOP3, ARAFP1, ARAFP2, ARAFP3, ARL2BPP7, ARL2BPP8, ARL5AP1, ATP5MC1P8, ATP6V0E1P4, B3GNT2P1, BCRP9, BNIP3P31, BOD1P2, BOLA3P1, BPY2DP, BRD9P1, BRK1P2, BRWD1P1, BRWD1P2, BTBD7P2, BTG4P1, BUB1P1, C1QL1P1,
CDRT15P5, C2orf69P4, CALML5, CDY12P, CDY13P, CDY14P, CDY15P, CDY17P, CDY19P, CDY1B, CDY23P, CDY2B, CDY5P, CDY8P, CDY9P, CEND1P1, CFTRP3, CH17-132F21.4, CH17-184J24.2, CH17-184J24.3, CH17-184J24.4, CH17-184J24.5, CH17-212P11.6, CH17-212P11.8, CH17-220P3.1,
CH17-220P3.2, CH17-220P3.3, CH17-223I5.1, CH17-223I5.10, CH17-223I5.7, CH17-333M13.2, CH17-60O17.6, CHEK2P3, CHEK2P4, CLUHP2, COX6CP8, CR753845.1, CR759815.1, CR847794.1, CRIP1P1, CRYGEP, CRYGGP, CST11, CST9LP2, CSTP1, CT45A8, CT45A9, CT476828.1, CT476828.10, CT476828.11,
CT476828.12, CT476828.13, CT476828.14, CT476828.15, CT476828.16, CT476828.17, CT476828.18, CT476828.19, CT476828.2, CT476828.22, CT476828.23, CT476828.24, CT476828.25, CT476828.3, CT476828.4, CT476828.6, CT476828.7, CT476828.8, CT476828.9, CT47A1, CT47A10, CT47A2, CT47A3, CT47A4, CT47A5,
CT47A6, CT47A7, CT47A8, CT47A9, CTA-21C21.1, CTA-415G2.2, CTB-47B8.4, CTB-60E11.12, CTB-83J4.3, CTC-233O10.1, CTC-258N23.3, CTC-281M20.3, CTC-394G3.1, CTC-457E21.4, CTC-457E21.7, CTC-550B14.10, CTC-575C13.3, CTC-661I16.2, CTD-2008P7.7, CTD-2031P19.4, CTD-2054H24.1, CTD-2057D4.2, CTD-2132H18.3, CTD-2132H18.5, CTD-2151A2.2
